Organism: Homo sapiens
Source: Enrichr library GO Biological Process 2026
Set type: genes annotated to a Gene Ontology biological process
Resource: http://www.geneontology.org/

Genes (175):
CHRNA4, CHRNA6, NPTX1, PCDHB16, SLC1A6, SDCBP, GRM4, RPS6KA3, DLG3, HRH1, PDE7B, CORT, RPS6KA1, KCNQ2, KCNK3, GABBR2, PMP22, PLP1, DRD5, GABRR3, NTSR1, AKAP9, PCDHB6, KCNN1, CACNB4,
PCDHB5, AMPH, HTR7, RIT2, DLG2, ELFN1, HTR1B, HRH2, MAPK1, APBA3, UNC13C, SLC6A2, CHRNA5, HTR1E, HTR1D, DLG4, CPLX1, GABRB2, SLC6A1, CHRM2, SLC6A5, CHRM1, SNCB, SYT5, CHRM5,
APBA2, PAFAH1B1, HTR1F, CDK5, OPRK1, PCDHB14, SLC1A3, MINK1, RPS6KA2, SYT1, SLC1A2, KCNQ3, DTNA, UNC119, DLGAP1, PRKAR2A, HTR6, AGRN, KCNIP1, PCDHB11, GRIN2B, AKAP5, NRXN1, SLC18A3, GRM1,
CACNB3, NRXN2, MYCBPAP, HCRTR1, ATXN3, NPY, PRKAR1B, HAP1, CRH, GPR176, SNAP25, PRKAR2B, HRH4, SLC1A1, SYN2, KCNMB1, HTR2B, SPG11, PCDHB10, KCNC4, KCND3, GABARAP, CHRNA7, DLG1, SNCG,
GRIN2A, HRH3, GRM5, UNC13B, NPY5R, KCND2, GALR3, KCNMB4, PCDHB13, PCDHB2, GRIK2, CACNB2, SYN1, CACNA1B, DRD4, GRIA1, CHRM4, GLRB, CBLN1, MBP, SCN2B, HOMER1, NPTX2, CACNB1, RAPSN,
PRKAR1A, SYPL1, NLGN3, DOC2A, NPFF, GAD2, NPBWR1, APBA1, SYT6, HTR4, LPAR3, DBH, KCNIP2, ELFN2, HCRT, SYT10, GABRR2, GRIK4, SLC18A2, CACNA1A, SYT9, GABRR1, PCDHB3, PCDHB4, CACNA1E,
HTR5A, GRM2, EXOC4, GRM3, GRIK1, GIPC1, HTR2A, MTNR1B, HTR1A, SYT3, CHRM3, BSN, CNP, GRIN1, KIF5A, GRM7, GAD1, SST, UTS2, PCDHB9, OMP, HCRTR2, APP, MPZ, HTR2C

Gene list: Anterograde Trans-Synaptic Signaling (GO:0098916)
